# autosomal dominant intellectual developmental disorder 33

Organism: Xenopus tropicalis
Source: Alliance of Genome Resources disease annotations
Evidence codes: IEA electronic annotation

An autosomal dominant intellectual developmental disorder that has material basis in an autosomal dominant mutation of the DPP6 gene on chromosome 7q36.2.

Associated genes (1):
- dpp6 (dipeptidyl-peptidase 6): implicated via orthology, IEA based on DPP6 (Hsa)

Identifier: DOID:0070063
Synonyms: autosomal dominant intellectual disability 33; autosomal dominant mental retardation 33; autosomal dominant non-syndromic intellectual disability 33; MRD33
Parent terms: is a autosomal dominant intellectual developmental disorder
